Organism: Homo sapiens
Source: miEAA, miRTarBase mature

microRNAs (6):
hsa-miR-335-5p, hsa-miR-548aa, hsa-miR-548ap-3p, hsa-miR-548as-3p, hsa-miR-548t-3p, hsa-miR-98-5p

microRNA set: FZD10
